Organism: Homo sapiens
Source: Orphanet rare diseases and associated genes

Associated genes (1):
- KCND3 (potassium voltage-gated channel subfamily D member 3): disease-causing germline mutation(s), PMID:22890214

Disease: Spinocerebellar ataxia type 19/22
Spinocerebellar ataxia type 19 (SCA19) is a very rare subtype of type I autosomal dominant cerebellar ataxia (ADCA type I). It is characterized by mild cerebellar ataxia, cognitive impairment, low scores on the Wisconsin Card Sorting Test measuring executive function, myoclonus, and postural tremor.
Identifier: ORPHA:98772
Parent terms: is a Neurological channelopathy of the central nervous system due to a genetic potassium channel defect; is a Autosomal dominant cerebellar ataxia type I
